# tRNA (guanine(10)-N2)-methyltransferase activity

Organism: Drosophila melanogaster
Source: Gene Ontology annotations
Aspect: molecular function
Evidence codes: IEA electronic annotation

Catalysis of the reaction: guanosine(10) in tRNA + S-adenosyl-L-methionine = H+ + N(2)-methylguanosine(10) in tRNA + S-adenosyl-L-homocysteine.

Genes annotated directly (1):
- CG1074 (uncharacterized protein): enables, IEA

Identifier: GO:0160102
Synonyms: tRNA (guanine(10)-N(2))-methyltransferase activity; tRNA (guanosine(10)-N(2))-methyltransferase activity
Parent terms: is a N-methyltransferase activity; is a tRNA (guanine) methyltransferase activity
